Gene set: PMC6145927-41467 2018 5729 MOESM6 ESM.xlsx-TF Activity Genesets-SNAIL UP
Species: Homo sapiens
Database: Enrichr library Rummagene signatures
Study: PMC6145927
Set type: gene sets mined from supplementary tables of open-access papers
Resource: https://rummagene.com/

Labelled up (242):
H2AC8, PLA2R1, ZEB1, SPOCK1, FOXO1, CHST2, NPRL2, LY96, IL6, EML1, IFI44L, LOX, MCAM, PLEKHA6, DNAJB4, GLT8D2, IRS1, HAS2, SLC38A10, SPARC, CDC42EP5, DAB2, SLC20A1, WNT5A, TSGA10,
MGST1, RAMP1, IL18R1, TGFB2, NECTIN3, GHR, IL33R, CXCL3, SULT1E1, HLA-DMA, SPX, NR2F1, SLC5A3, GCLC, PLPP3, EML6, HTATIP2, FPR1, DSEL, BNIP3, SYNE2, UGP2, ITGB2, SAMSN1, TBX3,
KDELR3, STC2, CADM3, SPINK13, GAS1, APOD, KANK2, SBSN, NAMPT, CATSPERE, GFPT2, FARP1, PTX3, F8, DKK1, DDX17, ALKBH5, MIB2, DCN, SFTPB, SRGN, ACO1, LURAP1L, CERCAM, ICAM1,
NR4A2, H2AC18, FN1, ACYP2, DTWD1, MAP2, VNN1, GABPB1, RBBP6, CPE, S1PR3, H2AJ, SUGCT, TPM1, ZNF207, PRR16, SLC2A5, C1S, ROS1, KYNU, TUT7, SERPINE2, SELENOM, VWA5A, GRIK2,
SNED1, EVI2A, TP53INP2, CTSO, PTGS2, PRSS23, STON1, SLC38A6, PPP1R3E, H2AC19, GLUL, SEMA3B, SELENBP1, TCTA, TENT5A, REPS2, FBN1, CTSF, QRSL1, RGL1, EPM2AIP1, VSIG10L, SIX2, COL6A1, ARRDC3,
BFSP1, SF1, AOX1, DRC8, NMNAT2, PCDHB9, AMMECR1, FOXJ3, NPTXR, ANKRD28, NFKBIZ, NFIL3, VIM, F2RL2, ATP8B2, STON1-GTF2A1L, IL7R, ARHGEF6, ANGPT1, IFI44, DIP2C, MME, IGFBP6, DEPP1, PF4,
GPR173, ADGRL3, SLFN12L, LGALS3, PROS1, IL1R1, HSD11B1, GLIS1, VAMP1, CCN2, RHEB, LPAR1, SGK1, H2AC4, F2R, GALNT15, BNIP3L, FTL, SULF1, CBLB, BEAN1, CLIC3, NAP1L3, PCDHB10, PLCXD1,
FBXO32, TDRD9, SMIM14, WIPF1, ABAT, SDC2, MOSMO, FKBP7, ABCA6, CITED2, AMPH, RIPOR2, DNAJC12, SLC25A18, SLIT2, SRPX, ADM, PCDH7, RGS2, RGCC, FBN2, ASPHD1, PDE4B, PRSS21, SLFN12,
ZMYND8, SLC7A2, ZEB2, IL1R2, PDE4DIP, CHPT1, CXCL1, CYB5R2, MYLK, PCDH9, POSTN, SERF2, ARHGAP24, NEXN, H2BC5, CSGALNACT1, RTN1, FABP4, CXCL2, QKI, GNG2, PAPSS2, EREG, SEZ6L2, CCN1,
GPM6B, ARHGAP29, TFPI, PRDM1, P4HB, FSTL1, ORAI2, EID2B, ARID5B, LHFPL6, SLC16A6, YPEL2, PTPN22, PTGFR, TNFAIP6, PF4V1, SULT1B1
